# AM404

Organism: Homo sapiens
Source: Probes & Drugs

Targets (42):
- PSMB2 (proteasome 20S subunit beta 2): biochemical pActivity 4.55
- TGR: biochemical pActivity 4.3
- ALDH1A1 (aldehyde dehydrogenase 1 family member A1): biochemical pActivity 4.65
- CYP1A2 (cytochrome P450 family 1 subfamily A member 2): biochemical pActivity 4.7
- PSMA3 (proteasome 20S subunit alpha 3): biochemical pActivity 4.55
- FAAH (fatty acid amide hydrolase): biochemical pActivity 5.43
- KMT2A (lysine methyltransferase 2A): biochemical pActivity 4.4
- PSMB1 (proteasome 20S subunit beta 1): biochemical pActivity 4.55
- PSMB3 (proteasome 20S subunit beta 3): biochemical pActivity 4.55
- CYP3A4 (cytochrome P450 family 3 subfamily A member 4): biochemical pActivity 5.3
- CNR2 (cannabinoid receptor 2): biochemical pActivity 4.89; cellular pActivity 5.89
- CYP2C9 (cytochrome P450 family 2 subfamily C member 9): biochemical pActivity 5.3
- MAPT (microtubule associated protein tau): biochemical pActivity 4.78
- MEN1 (menin 1): biochemical pActivity 4.4
- HPGD (15-hydroxyprostaglandin dehydrogenase): biochemical pActivity 4.45
- TRPV1 (transient receptor potential cation channel subfamily V member 1): biochemical pActivity 7.58
- PSMA5 (proteasome 20S subunit alpha 5): biochemical pActivity 4.55
- CYP2C19 (cytochrome P450 family 2 subfamily C member 19): biochemical pActivity 5.3
- PSMA4 (proteasome 20S subunit alpha 4): biochemical pActivity 4.55
- PSMB5 (proteasome 20S subunit beta 5): biochemical pActivity 4.55
- LEF: biochemical pActivity 4.6
- TP53 (tumor protein p53): biochemical pActivity 4.5
- NPSR1 (neuropeptide S receptor 1): biochemical pActivity 5.0
- PSMB10 (proteasome 20S subunit beta 10): biochemical pActivity 4.55
- PSMA7 (proteasome 20S subunit alpha 7): biochemical pActivity 4.55
- PSMA2 (proteasome 20S subunit alpha 2): biochemical pActivity 4.55
- ALOX15 (arachidonate 15-lipoxygenase): biochemical pActivity 6.6
- PSMA1 (proteasome 20S subunit alpha 1): biochemical pActivity 4.55
- SKA: biochemical pActivity 5.92
- CNR1 (cannabinoid receptor 1): biochemical pActivity 5.75; cellular pActivity 5.82
- TRPV4 (transient receptor potential cation channel subfamily V member 4): inhibitor; biochemical pActivity 5.0
- PSMA6 (proteasome 20S subunit alpha 6): biochemical pActivity 4.55
- PSMB7 (proteasome 20S subunit beta 7): biochemical pActivity 4.55
- PSMB8 (proteasome 20S subunit beta 8): biochemical pActivity 4.55
- PSMB11 (proteasome subunit beta 11): biochemical pActivity 4.55
- PSMB4 (proteasome 20S subunit beta 4): biochemical pActivity 4.55
- PSMB6 (proteasome 20S subunit beta 6): biochemical pActivity 4.55
- FTL (ferritin light chain): biochemical pActivity 5.4
- PSMA8 (proteasome 20S subunit alpha 8): biochemical pActivity 4.55
- PSMB9 (proteasome 20S subunit beta 9): biochemical pActivity 4.55
- GAA (alpha glucosidase): biochemical pActivity 4.38
- MAPK1 (mitogen-activated protein kinase 1): biochemical pActivity 4.85
